Relations of Homo sapiens ORAI2 in MSigDB transcription factor motif sets, through Pathway Commons

ORAI2 has its expression controlled by ETS2; MYC.